Organism: Gallus gallus
Source: Gene Ontology annotations
Aspect: biological process
Evidence codes: IEA electronic annotation; ISS sequence or structural similarity

Genes annotated directly (1):
- SMYD5 (SMYD family member 5): involved in, IEA; ISS

GO term: positive regulation of cytoplasmic translational elongation
Any process that activates or increases the frequency, rate or extent of cytoplasmic translational elongation.
Identifier: GO:1900249
Synonyms: up regulation of cytoplasmic translational elongation; up-regulation of cytoplasmic translational elongation; upregulation of cytoplasmic translational elongation
Parent terms: is a positive regulation of translational elongation; is a regulation of cytoplasmic translational elongation
Regulates: positively regulates cytoplasmic translational elongation
